Organism: Homo sapiens
Source: Enrichr library DisGeNET
Set type: genes associated with a disease
Resource: https://www.disgenet.org

Genes (66):
- AKT1 (AKT serine/threonine kinase 1)
- ASXL1 (ASXL transcriptional regulator 1)
- BCL2 (BCL2 apoptosis regulator)
- BRD4 (bromodomain containing 4)
- CBFB (core-binding factor subunit beta)
- CBL (Cbl proto-oncogene)
- CD2 (CD2 molecule)
- CD34 (CD34 molecule)
- CD47 (CD47 molecule)
- CD52 (CD52 molecule)
- CDH15 (cadherin 15)
- CEBPZ (CCAAT enhancer binding protein zeta)
- CHIC2 (cysteine rich hydrophobic domain 2)
- CLEC11A (C-type lectin domain containing 11A)
- CLEC4D (C-type lectin domain family 4 member D)
- CLU (clusterin)
- DNER (delta/notch like EGF repeat containing)
- ENPP3 (ectonucleotide pyrophosphatase/phosphodiesterase 3)
- EPO (erythropoietin)
- ETNK1 (ethanolamine kinase 1)
- FCER2 (Fc epsilon receptor II)
- FH (fumarate hydratase)
- FIP1L1 (factor interacting with PAPOLA and CPSF1)
- FLT3 (fms related receptor tyrosine kinase 3)
- H19 (H19 imprinted maternally expressed transcript)
- HDC (histidine decarboxylase)
- HMOX1 (heme oxygenase 1)
- IFNA1 (interferon alpha 1)
- IFNA13 (interferon alpha 13)
- IGHE (immunoglobulin heavy constant epsilon)
- IL13 (interleukin 13)
- IL2RA (interleukin 2 receptor subunit alpha)
- IL5 (interleukin 5)
- IL9 (interleukin 9)
- ISG20 (interferon stimulated exonuclease gene 20)
- ISM1 (isthmin 1)
- JAK2 (Janus kinase 2)
- KIDINS220 (kinase D interacting substrate 220)
- KIT (KIT proto-oncogene, receptor tyrosine kinase)
- LIN28B (lin-28 RNA binding posttranscriptional regulator B)
- LOC102724594 (U2 small nuclear RNA auxiliary factor 1 like 5)
- MCL1 (MCL1 apoptosis regulator, BCL2 family member)
- MITF (melanocyte inducing transcription factor)
- MTOR (mechanistic target of rapamycin kinase)
- MYH11 (myosin heavy chain 11)
- NELL2 (neural EGFL like 2)
- NR0B2 (nuclear receptor subfamily 0 group B member 2)
- NRAS (NRAS proto-oncogene, GTPase)
- NRP2 (neuropilin 2)
- NTRK1 (neurotrophic receptor tyrosine kinase 1)
- OSM (oncostatin M)
- PDGFRA (platelet derived growth factor receptor alpha)
- PLK1 (polo like kinase 1)
- PRKG2 (protein kinase cGMP-dependent 2)
- PTPN6 (protein tyrosine phosphatase non-receptor type 6)
- PTPRC (protein tyrosine phosphatase receptor type C)
- RUNX1 (RUNX family transcription factor 1)
- RUNX1T1 (RUNX1 partner transcriptional co-repressor 1)
- SIRPA (signal regulatory protein alpha)
- SMPD1 (sphingomyelin phosphodiesterase 1)
- SRSF2 (serine and arginine rich splicing factor 2)
- STAT5A (signal transducer and activator of transcription 5A)
- STAT5B (signal transducer and activator of transcription 5B)
- TET2 (tet methylcytosine dioxygenase 2)
- TNFRSF8 (TNF receptor superfamily member 8)
- U2AF1 (U2 small nuclear RNA auxiliary factor 1)

Gene set: Mastocytosis, Systemic
